Cell type: Neutrophil, Rectum, Rectal cancer
Species: Homo sapiens
Database: CellMarker 2.0
Cell Ontology: CL:0000775
Papers: Inflammatory fibroblasts mediate resistance to neoadjuvant therapy in rectal cancer. Cancer cell 2022 (PMID 35120600)
Tissue: Rectum
Condition: Rectal cancer

Marker genes (1):
- MPO (myeloperoxidase): experiment (PMID 35120600)
